# regulation of transcription by RNA polymerase III

Organism: Danio rerio
Source: Gene Ontology annotations
Aspect: biological process
Evidence codes: ISS sequence or structural similarity

Any process that modulates the frequency, rate or extent of transcription mediated by RNA ploymerase III.

Genes annotated directly (1):
- brf2 (BRF2 general transcription factor IIIB subunit): involved in, ISS

Further genes annotated to more specific terms (4):
- bdp1 (BDP1 general transcription factor IIIB subunit)
- ice2 (interactor of little elongation complex ELL subunit 2)
- maf1a (MAF1 homolog, negative regulator of RNA polymerase III a)
- zgc:162472 (zgc:162472)

Identifier: GO:0006359
Synonyms: regulation of transcription from Pol III promoter; regulation of transcription from RNA polymerase III promoter
Parent terms: is a regulation of DNA-templated transcription
Regulates: regulates transcription by RNA polymerase III
Child terms with annotated genes: negative regulation of transcription by RNA polymerase III (1); positive regulation of transcription by RNA polymerase III (3)
